Organism: Sus scrofa
Source: Gene Ontology annotations
Aspect: biological process
Evidence codes: IBA biological aspect of ancestor; IDA direct assay; IEA electronic annotation; ISS sequence or structural similarity

Genes annotated directly (4):
- ADRA2A (adrenoceptor alpha 2A): involved in, IDA PMID:1354394
- CXCR4 (C-X-C motif chemokine receptor 4): involved in, ISS; IEA
- HTR1D (5-hydroxytryptamine receptor 1D): involved in, ISS
- OPRM1 (opioid receptor mu 1): involved in, ISS

Genes annotated directly: involved in, IEA (23):
P2RY12, NMUR2, C3AR1, ADGRG3, GABBR1, GRM8, SMO, HTR1B, AKAP12, GPR35, GABBR2, AKAP5, HTR1F, ADGRG6, NPY1R, APLNR, HRH4, C5AR1, DRD4, NPY2R, CHRM2, PTGER4, MCHR1

Genes annotated directly: involved in, IEA; ISS (5):
- ADRB3 (adrenoceptor beta 3)
- CASR (calcium sensing receptor)
- HTR1E (5-hydroxytryptamine receptor 1E)
- OPRL1 (opioid related nociceptin receptor 1)
- OXTR (oxytocin receptor)

Genes annotated directly: involved in, IBA; IEA (5):
CORT, GPR37, GPR37L1, MTNR1A, PSAPL1

Genes annotated directly: involved in, IBA (5):
GPR146 GPR176 INSL3 PALM PSAP

Further genes annotated to more specific terms (20):
DRD3, CHRM1, HTR1A, GRM1, CHRM4, HRH3, CHRM3, GRM2, GRIK3, GRM6, GNAO1, GRM5, GRM7, CHRM5, GRM4, DRD2, GRM3, ADRA2C, OPRK1, ADRB2

GO term: adenylate cyclase-inhibiting G protein-coupled receptor signaling pathway
A G protein-coupled receptor signaling pathway in which the signal is transmitted via the inhibition of adenylyl cyclase activity and a subsequent decrease in the intracellular concentration of cyclic AMP (cAMP).
Identifier: GO:0007193
Synonyms: adenylate cyclase-inhibiting GPCR signaling pathway; G protein signaling, adenylate cyclase inhibiting pathway; G protein signaling, adenylyl cyclase inhibiting pathway; G protein signalling, adenylate cyclase inhibiting pathway; G protein signalling, adenylyl cyclase inhibiting pathway; G-protein signaling, adenylate cyclase inhibiting pathway
Parent terms: is a adenylate cyclase-modulating G protein-coupled receptor signaling pathway
Child terms with annotated genes: adenylate cyclase-inhibiting dopamine receptor signaling pathway (3); adenylate cyclase-inhibiting G protein-coupled glutamate receptor signaling pathway (9); adenylate cyclase-inhibiting G protein-coupled acetylcholine receptor signaling pathway (7); adenylate cyclase-inhibiting serotonin receptor signaling pathway (6); adenylate cyclase-inhibiting opioid receptor signaling pathway (1); adenylate cyclase-inhibiting adrenergic receptor signaling pathway (3)
